microRNA set: AADN04014272.1
Species: Gallus gallus
Database: miEAA, miRBase Chromosomes precursor

microRNAs (1):
- gga-mir-7442
